# Riboflavin Metabolism

Organism: Rattus norvegicus
Source: SMPDB, Enrichment Map gene sets
Note: members projected from human orthologs

Genes (3):
- Enpp1 (ectonucleotide pyrophosphatase/phosphodiesterase 1)
- Tyr (tyrosinase)
- Acp1 (acid phosphatase 1)

Identifier: SMP0000070
